Disease: hereditary sensory and autonomic neuropathy type 1
Species: Rattus norvegicus
Database: Alliance of Genome Resources disease annotations
Description: A hereditary sensory and autonomic neuropathy characterized by slowly progressing, prominent, predominantly distal sensory loss and autonomic disturbances with juvenile or adult onset and autosomal dominant inheritance.
Identifier: DOID:0070162
Synonyms: hereditary sensory and autonomic neuropathy type I; hereditary sensory neuropathy type 1; hereditary sensory neuropathy type I; HSAN1; HSN1
Parent terms: is a hereditary sensory and autonomic neuropathy; is a autosomal dominant disease
Child terms with annotated genes: hereditary sensory and autonomic neuropathy type 1A (1); hereditary sensory neuropathy type 1F (1); hereditary sensory neuropathy type 1D (1); hereditary sensory and autonomic neuropathy type 1C (1); hereditary sensory neuropathy type 1E (1)
Evidence codes: IEA electronic annotation

Associated genes (3):
- Sptlc2 (serine palmitoyltransferase, long chain base subunit 2): implicated via orthology, IEA based on lace (Dme)
- Sptlc1 (serine palmitoyltransferase, long chain base subunit 1): implicated via orthology, IEA based on Spt-I (Dme)
- Sptlc3 (serine palmitoyltransferase, long chain base subunit 3): implicated via orthology, IEA based on lace (Dme)

Further genes annotated to more specific terms (3):
- Atl1 (atlastin GTPase 1)
- Atl3 (atlastin GTPase 3)
- Dnmt1 (DNA methyltransferase 1)
